Organism: Danio rerio
Source: Alliance of Genome Resources disease annotations
Evidence codes: IEA electronic annotation

Associated genes (1):
- psmb10 (proteasome 20S subunit beta 10): implicated via orthology, IEA based on PSMB10 (Hsa)

Disease: immunodeficiency 121
A severe combined immunodeficiency that is characterized by T-, B-, NK+/- severe combined immunodeficiency associated with failure to thrive, erythrodermia, diarrhea, and alopecia and that has material basis in heterozygous mutation in the PSMB10 gene on chromosome 16q22.
Identifier: DOID:0061087
Synonyms: IMD121; immunodeficiency 121 with autoinflammation
Parent terms: is a autosomal dominant disease; is a severe combined immunodeficiency
